Organism: Mus musculus
Source: Enrichr library JASPAR PWM Mouse 2025
Set type: genes with a predicted binding motif of a transcription factor near the promoter
Resource: https://jaspar.elixir.no/

Genes (2499):
A2m, Aadacl3, Aadacl4, Aamp, Aars1, Aars2, Abca13, Abcc1, Abcc12, Abcc2, Abcc6, Abcg4, Abcg5, Abhd10, Abhd14a, Abhd14b, Abhd15, Abhd17c, Abhd5, Abra, Acaa1a, Acaa2, Acad10, Acads, Acbd3,
Acbd7, Ace, Ackr1, Ackr2, Acot1, Acot12, Acot13, Acp4, Acr, Acrv1, Acsbg2, Acsl1, Acsm1, Actbl2, Actmap, Actr1b, Actr5, Acy3, Adam20, Adamts14, Adamts2, Adamtsl5, Adarb1, Adcy7, Adcyap1r1,
Adgra2, Adgrg5, ADH6, Adh7, Adig, Adm, Adora2a, Adora2b, Adprh, Adra1d, Adra2c, Adss1, Aen, Afg1l, Agbl4, Ago1, Ago3, Agpat1, Agpat5, Agxt, Ahcy, Aifm1, Aifm2, Aipl1, Ak1,
Ak3, Ak7, Ak8, Akap11, Akap17a, Akap4, Akr1b1, Akr1b10, Aldh1a1, Aldh3b2, Aldh8a1, Alkbh6, Alkbh7, Alms1, Aloxe3, Alpk3, ALPP, Alyref, Ambp, Amhr2, Amot, Amotl1, Ampd3, Amz2, Anapc5,
Ang, Ankib1, Ankk1, Ankle1, Ankrd13d, Ankrd16, Ankrd35, Ankrd37, Ankrd40cl, Ankrd60, Ano1, Ano5, Ano8, Antxrl, Anxa13, Anxa3, Anxa5, Anxa6, ANXA8L1, Aoc1, Apln, Apoc1, Apoc3, Apoc4, Apof,
Apol6, Apol7a, Aprt, Aqp7, Araf, Arfgap1, Arfip2, Arhgap12, Arhgap19, Arhgap22, Arhgap45, Arhgef1, Arhgef26, Arl10, Arl2bp, Armc3, Armc9, Arpc1b, Arpc5l, Arrdc1, Arx, Asb15, Asb16, Asb5, Asb6,
Asdurf, Asgr1, Asic2, Bnc1, Asic3, Aspdh, Ass1, Atad3a, Atat1, Atf6, Atg4a, Atg9b, Atox1, Atp13a3, Atp13a4, Atp1a3, Atp1a4, Atp2a1, Atp2b4, Atp4a, Atp5f1d, Atp5f1e, Atp5mc3, ATP5MGL, Atp5mj, Atp5pf,
Atp5po, Atp6v0b, Atp6v1c2, Atp6v1g3, Atp7a, Atp8b3, Atxn2, Aurkaip1, Aurkc, Avpr2, Awat1, Axl, B2m, B3galnt2, B3gnt6, B4galt2, B4galt5, Bag2, Bag3, Baiap2l2, Bard1, Batf3, Baz2a, Bbc3, Bbs4,
Bbs9, Bcan, Bckdha, Bcl2a1a, Bcl2l11, Bcl2l15, Bex2, Bex4, Bglap, Bhlha15, Bin1, Birc6, Blnk, Bloc1s3, Blvra, Bmf, Bmp3, Bnip1, Bnip3l, BOD1L1, Bola1, Borcs5, Bphl, Bpifa1, Bpifb1,
Bpnt2, Brip1, Brms1l, Bscl2, Btbd16, Btbd19, Btbd8, Btk, Btnl2, Btnl9, Bub1b, Bzw1, C1qc, C1qtnf1, C1qtnf2, C1qtnf5, C1ra, C2cd5, C4a, C5ar2, Ca12, Ca6, Cables2, Cabp2, Cacna2d4,
Cadps2, Calcoco1, Cald1, CALML5, Camk2a, Camkk1, Camkk2, Cand1, Cant1, Capn1, Capn15, Capn5, Capn8, Caprin1, Capstert, Card11, Card14, Carmil2, Casp6, Catsper2, Catsper4, Catsperg2, Catsperq, Cav3, Cavin3,
Cavin4, Cbarp, Cbfa2t2, Cbln3, Cbr1, Cbx7, Cc2d2b, Ccdc120, Ccdc13, Ccdc170, Ccdc24, Ccdc27, Ccdc42, Ccdc71, Ccdc83, Ccdc91, Cckbr, Ccl17, CCL21, Ccl22, CCL23, Ccl27a, Ccm2, Ccnb2, Ccndbp1,
Ccni, Ccnjl, Ccnt1, Ccr1, Cd160, Cd177, Cd200r1, Cd207, Cd209a, Cd300c, Cd300lf, Cd52, Cd79a, Cd79b, Cda, Cdadc1, Cdc14a, Cdc34, Cdc42ep3, Cdc5l, Cdca4, Cdh17, Cdh19, Cdhr4, Cdhr5,
Cdip1, CDK11A, Cdk12, Cdk5, Cdk5r1, Cdpf1, Cdr2, Cdr2l, Cdrt4, Cdsn, Cdx1, CEACAM21, Cebpe, Cebpzos, Cel, Cela3a, Cend1, Cenpa, Cenpb, Cenpi, Cenpt, Cep128, Cep164, Cep192, Cep295nl,
Cep41, Cep57l1, Cers1, Cers4, Ces1g, CES2, CES3, Cfap141, Cfap276, Cfap46, CFC1B, Cfp, Cgn, Chchd3, Chchd5, Chchd6, Chd4, Chd6, CHD9NB, Chek2, Chia1, Chmp6, Chpf2, Chpt1, Chrm5,
Chst1, Chst13, Ciao1, Ciapin1, Cib4, Cibar2, Cidea, Cimap1a, Cimap1b, Cimap1c, Cimip1, Cisd3, Cited2, Ckmt2, Cks2, Clasp1, Clcn2, Clcn7, Clcnka, Cldn1, Cldn18, Cldn25, CLDN34, Cldn4, Cldn5,
Cldn9, Clec11a, Clec12b, Clec14a, Clec1b, Clec2d, Clec3b, CLEC4C, Clec4f, Clec4n, Clic1, Clip4, Cln5, Clpsl2, Clstn1, Clstn3, Cltrn, Cmc4, Cmpk2, CMTM2, Cnfn, Cnnm1, Cntfr, Cntln, Cntnap4,
Cntrob, Cog6, Col14a1, Col18a1, Col1a1, Col28a1, Col4a6, Col5a1, Col6a5, Col9a2, Comt, Comtd1, Coprs, Cops3, Copz2, Coq10a, Coq9, Corin, Coro1a, Coro1b, Cox20, Cox4i2, Cox5b, Cox6a2, Cox6c,
Cox8a, Coxfa4, Cpm, Cpne2, Cpne9, Cpt2, Cpxm2, Cracr2b, Crb2, Crb3, Cript, Crkl, Crot, Crtap, Crybb1, Crybb2, Crybb3, Crybg2, Cs, Csde1, Csf2, Csf2ra, Csf2rb, Csnk2a2, Csrp1,
Cst3, Cst8, CST9L, Csta1, Cstb, CTAG1B, Ctc1, Ctdspl2, Cthrc1, Ctrb1, Ctsb, Ctsg, Ctxnd2, Cuedc1, Cuedc2, Cul4a, Cul4b, Cuzd1, Cwc22, Cwf19l1, Cxcl10, Cxcl3, Cxcr2, Cxxc5, Cyb5b,
Cyb5r1, Cybrd1, Cyfip2, Cyp19a1, Cyp1a1, CYP2A7, CYP2F1, CYP2J2, CYP3A5, Cyp4b1, Cyp4f18, CYP4F2, CYP4F8, Cyp8b1, Cysltr1, Dagla, Dazap2, Dbndd2, Dcdc2c, Dcst2, Ddi2, Ddit3, Ddo, DDTL, Ddx18,
Ddx19a, Ddx19b, Ddx60, Deaf1, Defa6, DEFB121, DEFB125, DEFB132, Degs1, Dennd3, Deptor, Desi2, Deup1, Dexi, Dgkk, Dhcr7, Dhrs7, Dhtkd1, Dhx38, Dhx8, Diaph1, Dido1, Dimt1, Dis3, Dll3,
Dmap1, Dmbt1, Dmrt3, Dmrtc2, Dmtf1, Dmwd, Dnaaf3, Dnaaf6, Dnah3, Dnai2, Dnaja4, Dnajb2, Dnajb5, Dnajb9, Dnajc15, Dnajc28, Dnajc8, Dnali1, Dnlz, Dnmt1, Dnmt3a, Dnmt3b, Dnmt3l, Dnph1, Dock9,
Dok3, Dok7, Donson, Gpt, Dpep2, Dpep2nb, Dpep3, Dpf2, Dph5, Dph6, Dpp3, Dpp7, Dpp9, Dpys, Drc10, Dsc3, Dsg1a, Dsn1, Dtna, Dusp10, Dusp11, Dusp13b, Dusp15, Dusp28, Dvl1,
Dydc2, Dync2i2, Dynlrb1, DYNLT1, Dynlt4, Dyrk4, Ear3, Ebf4, Ebpl, Echdc3, Eci2, Ecm1, Ecrg4, Edn2, Ednra, Efcab3, Efcc1, Efnb2, Efs, Egfl7, Egfl8, Egfr, Egln3, Ehd4, Eif1ax,
Eif3j1, Eif4a3, Eif4e1b, Eif4e3, Eif4ebp1, Eif4ebp3, Eif4g1, Eif5a2, Elof1, Elp4, Emb, Emd, Emg1, Eml3, Eml4, Emx1, En1, Endog, Endou, Eno1, Enox2, Enpp2, Entpd2, Entpd4, Entpd8,
Epas1, Epb41, Epha2, Ephb4, Epor, Eps8l2, Eps8l3, Epx, Erap1, Erc2, Ercc2, Erg, Erh, Erich5, Erlin2, Erp27, Errfi1, Esx1, Etf1, Etfa, Etfdh, Etnk1, Etnppl, Etv3, Evc2,
Evpl, Exoc4, Exosc5, Exosc6, Exosc9, Eya4, F2rl3, Faap100, Faap20, Fabp3, Fabp4, Fadd, Fahd1, Fam110a, Fam114a1, Fam117a, Fam151a, Fam163b, Fam167a, Fam169a, Fam170b, Fam174c, Fam177a, Fam178b, Fam181a,
Fam184b, Fam187a, Fam193a, Fam193b, Fam199x, Fam216a, Fam217b, Fam221b, Fam234b, FAM236B, Fam246a, FAM25G, Fam3b, Fam50a, FAM9B, Fanca, Fancc, Fancm, Faxdc2, Fbf1, Fbxl19, Fbxo41, Fbxo45, Fbxw20, Fbxw9,
Fcamr, Fcgrt, Fchsd1, Fcrla, Fdft1, Fer1l5, Ffar4, Fgf13, Fgf16, Fgf23, Fgf4, Fgf6, Fgf8, Fgfr4, Fgg, Fhad1, Ficd, Fignl1, Fitm1, Fkbpl, Fmn2, Fmnl3, Fmo4, Fndc1, Fndc4,
Fndc5, Folr2, Fosl1, Foxd3, Foxf2, Foxh1, Foxi2, Foxl3, Foxn4, Fpgs, Fpr2, Fscn2, Fsd1, Fshr, Fundc1, Fundc2, Fut9, Fxyd2, Fyco1, Fzd9, Fzr1, G6pc1, Gab3, Gabarapl1, Gabpa,
Gabrr3, Gad1, Gad2, Gadd45a, Gal3st3, Galnt2, Galnt6, Galp, Ganc, Gapdh, Gapdhs, Garin3, Garre1, Gask1b, Gata5, Gatad2a, Gbp6, Gcgr, Gchfr, Gdap1l1, Gdf3, Gdnf, Gfi1, Gfy, Ggct,
Ggt5, Ghdc, Gid4, Gimap5, Gimap8, Gins1, Gipc2, Gipr, Gja3, Gja4, Gjd4, Gk, Gldn, Gli2, Glipr1l1, Glmn, Glrx, Glrx5, Gls2, Glt8d2, Gltpd2, Glyctk, Cycs, Gmnn, Gnb1,
Gnb3, Gng10, Gngt2, Gnrh1, Gnrhr, Golga1, Golt1a, Gorasp1, Got1l1, Got2, Gpam, Gpat4, Gpha2, Gpihbp1, Gpr119, Gpr146, Gpr155, Gpr160, Gpr162, Gpr179, Gpr25, Gpr26, Gpr31, Gpr39, Gpr4,
Gpr68, Gprasp2, Gprin2, Gpsm3, Gramd4, Grb7, Grep1, Grhpr, Grik5, Grk1, Grk3, Gsdma, Gsdmc, Gsdmd, Gse1, Gstm1, Gsx2, Gtf2f1, GTF2H2C, Gtf3a, Gtf3c1, Gtpbp2, Gtpbp3, Gtpbp6, Guca1b,
Guca2a, Gucy1a1, Gucy2d, Gys2, Gzmb, Gzmm, H1f8, H2ab2, H2ac19, H2ac21, H2ac4, H2al3, H2ax, H2bc13, H4C15, Hacd3, Hadh, Hagh, Hal, Hamp, Hba-x, HBA2, Hbq1a, Hc, Hdac10,
Hdac3, Hdac4, Hdgf, Hdgfl1, Heatr6, Hebp1, Hebp2, Heca, Hectd2, Helz2, Hepacam2, Herc1, Hes3, Hes6, Hexim1, Hexim2, Heyl, Higd1c, HLA-DMB, Hmcn1, Hmg20b, Hmgxb3, Hmmr, Hnf1a, Hnrnpf,
Hnrnph1, Hoxb5, Hpcal1, Hpdl, Hpn, Hpx, Hr, Hrnr, Hs3st6, Hsbp1, Hsd17b14, Hsd17b2, Hsd17b4, Hsd17b8, Hsd3b1, Hsp90aa1, Hsp90ab1, Hsp90b1, Hspa12b, Hspb1, Hspb9, Hspe1, Hsph1, Htr4, Htr5a,
Htra3, Hus1b, Hyal2, Hyal3, Hyou1, Ica1, Idh2, Idh3g, Ido2, Idua, Ifi30, Ifit1bl2, Ifit2, Ifit3, Ifna7, Ifnl2, Ifrd2, Ift57, Ift70b, Igfbp4, Igflr1, Igsf9, Ikbkb, Il11ra1, Il12rb1,
Il13ra1, Il17ra, Il17re, Il18rap, Il1a, Il1r1, Il22, Il25, Il3, Ilkap, Immp1l, Ing1, Inha, Inhba, Inpp1, Insyn1, Ints1, Iqcn, Irag1, Irak1bp1, Ireb2, Irf2bp1, Irf5, Irf6, Irgm1,
Irx1, Irx4, Isca1, Ism2, ISOC2, Itga3, Itgae, Itgb8, Itih3, Itih5, Itpka, Itpr2, Izumo2, Jagn1, Kansl3, Kash5, Kat8, Kbtbd11, Kbtbd2, Kbtbd4, Kcna3, Kcnd1, Kcnh8, Kcnj1, Kcnj14,
Kcnj4, Kcnk12, Kcnk16, Kcnk18, Kcnk4, Kcnk9, Kcnma1, Kcns1, Kcnv1, Kcnv2, Kctd11, Kctd17, Kctd21, Kctd7, Kdf1, Kdm4c, Kdsr, Kel, KHDC1L, Khk, Khnyn, KIAA0040, KIAA1958, Kics2, Kif18a,
Kif19a, Kif20b, Kif24, Kif3c, Kifc1, Kifc2, Kirrel3, Kiss1, Klc3, Klc4, Klf1, Klf18, Klf3, Klhdc2, Klhl30, Klhl31, Klhl34, Klhl35, Klhl40, Klhl42, Klk1, Klk10, Klk15, Klk6, Klk9,
Klrc1, Kmt2b, Kmt5b, Kndc1, Kng1, Kplce, Kpna1, Kptn, Krit1, Krt14, Krt16, Krt17, Krt25, Krt32, Krt33a, Krt34, Krt35, Krt39, Krt4, Krt5, KRT6C, Krt7, Krt80, Krt82, KRTAP10-11,
Krtap11-1, KRTAP13-3, Krtap3-3, Krtap4-1, KRTAP4-3, KRTAP4-5, KRTAP5-11, Krtap5-2, Kxd1, Kyat3, L3hypdh, L3mbtl2, Lag3, Lalba, Lama1, Lamp1, Lamtor1, Lamtor5, Laptm5, Lats2, Lce1m, LCE7A, Lck, Lcn10, Lcn12,
Lcn2, Lct, Ldha, Ldhb, Ldhc, Ldhd, Ldlr, Ldlrad1, Lenep, Leprot, Letm1, Lgals12, Lgi4, Lgr5, Lhcgr, Lhfpl3, Lhx4, Lif, LILRB5, Limch1, Limk1, Lims2, LIMS3, Lin7b, Lin9,
Lipc, Lipt1, Llgl1, Lmbr1, Lmf1, Lmna, Lmnb1, Lnx1, LOC107987479, Loxl1, Lpar1, Lrrc14b, Lrrc2, Lrrc24, Lrrc25, Lrrc27, Lrrc32, Lrrc3c, Lrrc4, Lrrc40, Lrrc46, Lrrc63, Lrrc71, Lrtm2, Lsm14a,
Lsm4, Lsp1, Ltb4r2, Ltbp3, Ltf, Ltn1, Ltv1, Lvrn, Ly6d, Ly6g5c, Ly6g6f, LY6S, Lynx1, Lypd3, Lypd4, Lypla1, Lyset, Lyz1, LYZL2, Lyzl6, Lzic, Mad2l1bp, Madcam1, Magea10, Mageb16,
Mageb2, Mageb5, Mageb6-ps, Magohb, Mall, Man1b1, Mansc1, Map2k5, Map2k7, Map3k11, Map3k4, Map3k8, Map4k2, Map6, Map7d2, Mapda, Mapkapk3, Mark4, Marveld1, Mastl, Mboat4, Mboat7, Mcf2l, Mcl1, Mcoln2,
Mcrip1, Mcrip2, Mdc1, Mdn1, Med12l, Med15, Med18, Med28, Med8, Meiosin, Meltf, Mest, Metrnl, Mettl15, Mettl16, Mettl8, Mfap2, Mfge8, Mgst2, Mia3, Mical2, Micall2, Micos13, Midn, Miga2,
Mindy4, Miox, MIURF, Mkln1, Mkx, Mlxipl, Mmachc, Mmp12, Mmp13, Mmp19, Mmp21, Mnmip1, Moap1, Mog, Mogat1, Mogat2, Morc1, MORC2, Morn3, Mospd3, Mpdu1, Mphosph9, Mpp3, Mprip, Mrgpre,
Mrgprx1, Mro, Mroh5, Mrpl10, Mrpl16, Mrpl30, Mrpl33, Mrpl34, Mrpl37, Mrpl40, Mrpl43, Mrpl47, Mrpl51, Mrps15, Mrps18b, Mrps2, Mrps21, Mrps26, Mrps34, Mrps35, Mrps5, Mms19, Ms4a13, MS4A6A, Msantd1,
Msantd5, Msgn1, Msh4, Msln, Mst1r, Mta2, Mtfp1, Mtg1, Mthfd1l, Mthfd2, Mthfsd, Mtif3, Mtmr10, Mtnr1a, Mtpn, Mtres1, Mtrfr, Mtss1, MUC3B, Mvp, Mx1, Myadm, Myadml2, Mybph, Mycbp2,
Mydgf, Myef2, Myh1, Myh6, Myl2, Mymx, Myo15b, Myo7a, Myod1, Myoz1, Myt1, N4bp2l1, N4bp3, Naa30, Naa80, Naaa, Naaladl1, Nabp2, Nadk2, Nagpa, Nanos1, Nanos3, Nanp, Napsa, Nat14,
Nat8, Naxd, Naxe, Ncapd2, Ncapg, Ncdn, Ncoa3, Ncoa4, Ndrg4, Ndufa2, Ndufa5, Ndufab1, Ndufaf3, Ndufb5, Ndufb8, Ndufs3, Ndufv3, Nedd9, Neil2, Nelfa, Nfam1, Nfasc, Nfatc4, Nfe2l2, Nfilz,
Nfkbid, Ngrn, Nhlrc1, Nhlrc4, Niban1, Niban3, Nid2, Ninj2, Ninl, Nipsnap3a, Nisch, Nkd1, Nkd2, Nkiras1, Nkx2-3, Nlrc5, Nlrp10, Nlrp1a, Nlrp4e, Nlrp9b, Nmnat1, Nmrk2, Nmt1, Nnt, Nom1,
Notch1, Noto, Noxa1, Npas1, Npb, Npepl1, Npffr2, Nphp4, Nppa, Nppc, Npr2, Nptn, Nr0b1, Nr0b2, Nr1i2, Nr2c1, Nr3c2, Nr5a1, Nrbf2, Nrg4, Nsd1, Nsd3, Nsf, Nsun6, Nt5dc2,
Nthl1, Ntsr1, Nudcd2, Nudt15, Nudt16, Nudt17, Nudt18, Nudt2, Nxf1, Oas1b, Oas2, Oaz2, Obp2b, Ocel1, Ocstamp, Odad2, Ogdhl, Ogfr, Onecut3, Opn4, Optc, Or10a2, Or10a3, Or10ad1, OR10AG1,
OR10G2, OR10H2, OR10K1, Or10q1, OR11A1, Or11h7, OR13H1, OR14A2, OR14C36, OR1A2, Or1n1, Or2ag2, OR2AJ1, OR2AK2, Or2at4, Or2d2, Or2h1, OR2T5, Or2v1, Or2w3, Or2y1, Or3a1, OR4A16, Or4b1, Or4c12,
Or4c15, Or4c3, OR4C45, Or4d10, Or4d11, Or4d5, Or4e1, Or4f17, OR4X2, Or51d1, OR51V1, Or52h1, Or52n2, Or56a3, Or56a4, Or5an1, Or5b3, Or5d18, OR5K4, OR5P2, OR5P3, OR5T2, Or5v1, OR5W2, Or6b3,
Or6c76, OR7A17, OR7E24, OR7G1, Or8a1, Or8d1, OR8G5, OR8H3, Or8k3, Or9i1, Or9q1, Osbp2, Osbpl2, Osbpl5, Otof, Otp, Otud3, Otud7a, Ovgp1, Oxct1, Oxct2a, Oxt, Pabpc1l2b, Pabpn1, Pacs1,
Pacs2, Pagr1a, Pald1, Pam16, Pank1, Paqr6, Park7, Parm1, Parp1, Parp10, Parp9, Pax6, Pax8, Paxx, Pcbp4, Pcdha12, Pcdha6, Pcdhb5, Pcdhgc5, Pcgf3, Pcif1, Pcsk4, Pcyt1a, Pcyt2, Pdcd1,
Pdcl, Pde11a, Pde4c, Pde6a, Pde6d, Pde6h, Pdhx, Pdia3, Pdilt, Pdlim4, Pdlim7, Pdpk1, Pdzd8, Pdzk1, Pemt, Pes1, Pfdn6, Pfkfb1, Pfkfb4, Pgap1, Pgap4, Pgbd1, Pgpep1, Phactr3, Phb1,
Phf11, Phf14, Phf24, Phgdh, Phkg1, Pi16, Pias2, Pif1, Pigq, Pigyl, Pik3r6, Pikfyve, Pin4, Pinlyp, Pinx1, Pip5kl1, Pitpna, Pitpnm3, Pja1, Pkdrej, Pkib, Pkm, Pkn1, Pkn2, Pkn3,
Pla2g12a, Pla2g2d, Pla2g2e, Pla2g4d, Pla2g6, Plaa, Plb1, Plbd1, Plbd2, Plcd4, Plcg1, Plch1, Pld3, Pld6, Plekhg4, Plekhg5, Plg, Plin3, Plin4, Plk1, Plk4, Plp2, Plpbp, Plpp1, Plpp2,
Plscr1, Plscr4, Pm20d1, Pm20d2, Pmepa1, PMF1-BGLAP, Pmfbp1, Pmis2, Pnkd, Pnldc1, Pnma8b, Pnpla1, Poc1a, Pofut3, Pola1, Polr1a, Polr1b, Polr2h, Polr2l, Polr2m, Polrmt, Potefam1, Ppara, Ppcs, Ppp1r12b,
Ppp1r13l, Ppp1r17, Ppp1r1c, Ppp1r26, PPP1R2B, Ppp1r3d, Ppp1r42, Ppp1r9b, Ppp2ca, Ppp2r5d, Pptc7, Ppy, PRAMEF7, Prdm11, Prdx5, Prelid3b, Prickle1, Prickle4, Prkar1a, Prkar1b, Prkar2a, Prkcb, Prkcg, Prkcsh, Prkd1,
Prkd2, Prl, Prnp, Prom2, Prpf38a, Prph2, Prps1l1, Prpsap1, Prr12, PRR23B, Prr3, Prr33, Prrg3, Prss2, Prss33, Prss38, Prss53, Prss55, Prss56, Prune2, Prxl2b, Psma7, Psmb11, Psme3, Psmf1,
Psmg3, Pspn, Ptar1, Ptcra, Ptf1a, Pgf, Pth1r, Pthlh, Ptp4a1, Ptp4a3, Ptpmt1, Ptpn1, Ptpn7, Ptprcap, Ptpru, Pwwp3a, PWWP4, Pxdn, Pxmp2, Pygm, Pygo1, Pym1, Pyroxd1, Qdpr, Qrfpr,
R3hdm4, Rab10, Rab22a, Rab25, Rab27a, Rab34, Rab40b, Rab44, Rab6b, Rab7, Rab9b, Rabgap1, Rabgap1l, Rabggta, Rac2, Rack1, Rad51d, Raet1e, Ralgapb, Ramac, Rangrf, Rap1a, Rapgef2, Rasgef1c, Rasgrp1,
Rasip1, Rassf3, Rbbp4, Rbfox3, Rbm22, Rbm45, RBMY1D, Rbpjl, Rcan1, Rce1, Rcsd1, Rd3, Rdh11, Rdh12, Rdh16, Rec8, REG1A, REG1B, Rell2, Retnlb, Rexo4, Rfc2, Rgs11, Rgs3, Rgs7,
Rgs9bp, Rhbdf1, Rhbdl2, Rhbdl3, Rhbg, RHCE, Rhod, Rhou, Rhpn1, Rimbp2, RIMBP3C, Rims3, Ripk2, Ripor3, Rlbp1, Rmc1, Rmp64, Rnase1, Rnase10, Rnase13, Rnaseh1, Rnd2, Rnf112, Rnf122, Rnf125,
Rnf126, Rnf138, Rnf139, Rnf151, Rnf167, Rnf19a, Rnf207, Rnf215, Rnf227, Rnf26, Rnf32, Rnf7, Rngtt, Rnpep, Rock2, Rom1, Rora, Rpap3, Rpf2, Rpl15, Rpl18a, Rpl38, Rplp1, Rprml, Rps2,
Rps9, Rras2, Rrn3, Rrp1b, Rsph10b, Rtbdn, Rtel1, Rtkn, Rtl8c, Runx3, Rusf1, Ruvbl2, Rwdd2b, Rxfp4, S100a2, S100a3, S100a4, S100a9, S100pbp, S1pr4, Saa4, Sack1a, Sack1c, Sack1g, Sack1h,
Safb2, Samd13, Samd7, Samm50, Sap18, Sarm1, Sars2, Saxo1, Saxo5, Saysd1, Sbk1, Sbsn, Scap, Scarb1, Scd1, Scgb1a1, SCGB1D1, Scn5a, Sco2, Scyl1, Sdc1, Sdr42e2, Sdsl, Sebox, Sec13,
Sec14l2, Sec14l3, Sec14l4, Sec14l5, Sec23a, Selenbp1, Selplg, Sema3b, Sema3g, Sema4a, Sema4f, Sema4g, Senp2, Sepsecs, Septin12, Septin3, Septin9, SERPINA1, Serpina1f, SERPINA3, Serpina9, SERPINB1, SERPINB3, Serpinb5, Serpinb6a,
Serpinb9, Serpine3, Serping1, Sertm1, Sesn1, Sez6, Aig1, Sez6l2, Sf3b2, Sfmbt1, Sfrp2, Sft2d1, SFTPA2, Sftpb, Sfxn4, Sgip1, Sgk3, Sgpp2, Sgsm1, Sgta, Sh3bp1, Sh3d19, Sh3gl2, Sh3gl3, Sh3pxd2a,
Sh3rf2, Sh3yl1, Shank2, Shb, Shbg, Shf, Shisa4, SIAH1, Sidt2, Siglec1, Siglece, Sigmar1, Sil1, Sipa1, Siral2, Sirpb1a, Slain2, Slamf8, Slc10a2, Slc10a6, Slc11a2, Slc12a1, Slc12a3, Slc12a7, Slc15a1,
Slc1a7, Slc20a1, Slc22a1, Slc22a13, Slc22a6, SLC22A9, Slc23a1, Slc24a3, Slc25a13, Slc25a15, Slc25a18, Slc25a2, Slc25a23, Slc25a27, Slc25a3, Slc25a34, Slc25a37, Slc25a38, Slc25a39, Slc25a42, Slc25a46, Slc26a5, Slc27a1, Slc27a3, Slc27a5,
Slc27a6, Slc28a1, Slc2a12, Slc2a7, Slc34a1, Slc34a3, Slc35b2, Slc36a2, Slc38a1, Slc38a11, Slc38a3, Slc38a8, Slc43a2, Slc48a1, Slc4a1, Slc4a9, Slc5a10, Slc5a11, Slc5a2, SLC5A4, Slc5a6, SLC60A2, Slc61a1, Slc67a2, Slc6a1,
Slc6a11, Slc6a12, Slc6a16, Slc6a4, Slc6a6, Slc6a8, Slc7a14, Slc7a8, Slc9a2, Slc9a8, SLCO1A2, SLFN12L, Slitrk3, Slpi, Smap1, Smarca4, Smarcb1, Smco2, Smim1, Smim22, Smim33, Smim35, Smim38, Smim44, Smim46,
Smim5, Smtnl1, Smyd1, Snai1, Sncg, Sned1, Snn, Snrpa, Snrpa1, Snw1, Snx10, Snx17, Snx20, Snx27, Soat1, Socs4, Sox14, Spaca3, Spaca6, Spaca9, Spag11a, Spam1, Spata17, Spata2l, SPATA31D4,
SPATA31F1, Spata31g1, Spata31h1, Spata45, Spats1, Spcs3, Specc1, Spef2, Spem2, Spg21, Sphk2, SPIN2B, SPINK9, Spint4, Spmip1, Spmip11, Spmip8, Spns1, Spock2, Spon2, Spop, Spry4, Spsb4, Sptbn1, Sptbn5,
Src, Srebf1, Srgn, Srp54a, Srrm3, Srsf11, Srsf4, Srsf6, Srxn1, Ss18l2, Ssc4d, Ssr2, Ssr4, SSX4B, St14, St18, St6galnac2, St8sia3, Stat1, Stimate, Stk11ip, Stk24, Stk32c, Stk38, Stkld1,
Stmnd1, Stoml1, Stra8, Strip2, Strn4, Stx16, Stx18, Styx, Sult2a1, Sult4a1, Sun1, SUPT20HL2, Surf4, Susd2, Susd5, Susd6, Svopl, Svs3a, Syce2, Sycp2, Sycp3, Syngr1, Synj2, Synpo, Synpo2l,
Sys1, Sytl3, Sytl4, TAAR8, Taar9, Tac4, Tacc3, Tacr1, Tacr3, Tada1, Taf1a, Taf1d, Taf9, Tagap, Tal2, Tank, Tars2, Tas1r2, TAS2R13, TAS2R14, TAS2R16, Tbc1d14, Tbc1d15, Tbc1d17, Tbc1d4,
Tbc1d9b, Tbca, Tbl1x, Tbl2, Tbpl1, Tbpl2, Tbrg4, Tbx4, Tbxa2r, Tcaim, Tcea2, Tceal6, Tcerg1l, Tcf23, Tcf7l2, TCL1B, Tcp1, Tdp2, Tedc2, Tekt4, Tektip1, Telo2, Tent2, Tesc, Tex11,
Tex13b, Tex19.1, Tex38, Tex47, Tex48, Tff1, Tfip11, Tfpi2, Tgfb3, Tgfbr3l, Tgm1, Th, Tigar, Timm10b, Timm50, Timp4, Tinagl1, Tincr, Tirap, Tlcd5, Tle6, Tlk1, Tlr5, Tlx2, Tm6sf1,
Tm7sf2, Tma16, Tmc6, Tmc8, Tmem119, Tmem129, Tmem131, Tmem131l, Tmem132a, Tmem134, Tmem144, Tmem154, Tmem161a, Tmem161b, Tmem171, Tmem179b, Tmem182, Tmem190, Tmem200c, Tmem207, Tmem210, Tmem213, Tmem217, Tmem233, Tmem237,
Tmem239, Tmem242, Tmem25, Tmem250, Tmem252, Tmem259, Tmem26, Tmem268, Tmem270, Tmem35a, Tmem39a, Tmem50b, Tmem63a, Tmem71, Tmem72, Tmem74b, Tmem80, Tmem82, Tmem88, Tmem8b, Tmem91, Tmem92, Tmem98, Tmprss13, Tmprss4,
Tmprss6, Tmt1a, Tmx4, Tnfaip2, TNFRSF10D, Tnfrsf11a, Tnfrsf13b, Tnfrsf1a, Tnfrsf1b, Tnfrsf9, Tnip1, Tnni2, Tnni3, Tnp1, Togaram2, Tomm20l, Tomm22, Tomt, Top1mt, Topaz1, Tor4a, Tox4, Tpcn1, Tpcn2, Tpgs1,
Tpm2, Tpsb2, Tpst1, Trappc10, Trappc14, Trappc6a, Trdmt1, Trex1, Trh, Trim15, Trim16, Trim21, Trim27, Trim43b, Trim5, Trim56, Trim58, TRIM6-TRIM34, Trim60, Trim72, Trit1, Trmo, Trmt44, Trmt61a, Trmu,
Trp53inp1, Trp53inp2, Trp53rkb, Trpm4, Trpv1, Trpv3, Trpv4, Tsbp1, Tsc2, Tsen2, Tsfm, Tshr, Tsks, Tspan3, Tspan32, Tspan4, Tspo2, Ttc21a, Ttc22, Ttc28, Ttc34, Ttc4, Ttf2, Ttll8, Ttpal,
Ttr, Ttyh2, Tuba1c, TUBA3C, Tuba4a, Tuba8, Tubb4b, Tubgcp6, Tuft1, Tusc2, Twist2, Twnk, Twsg1, Txn2, Txnl4b, Uba6, Ubc, Ube2q2, Ube2z, Uba52, Ubiad1, Ubl4b, Ubqln3, Ubxn1, Uchl3,
Uckl1, Ucma, Ufd1, UGT1A3, Ugt1a7c, Ugt3a2, Unc13d, Unc45b, Unc5cl, Unc93a, Ung, Upf1, Upf3a, Upk3b, Upp1, Uprt, Uqcc1, Uqcc5, Uqcr10, Ush1g, Usp19, Usp20, Usp24, Usp32, Usp35,
Usp4, Usp7, Vash1, Vegfc, Vgll2, Vhl, Vil1, Vmo1, VN1R4, VN1R5, Vps16, Vps50, Vps54, Vps72, Vsig2, Vsir, Vta1, Vtcn1, Vtn, Vwa3b, Vwa5b1, Vwf, Wars1, WASHC2C, Wdr20,
Wdr25, Wdr4, Wdr53, Wdr54, Wdr55, Wdr59, Wdr64, Wdr83os, Wdr88, Wdr90, Wfdc1, WFDC10A, Wfdc11, Wfdc8, Wfikkn1, Wfikkn2, Wnt10a, Wnt2, Wwp2, Xaf1, Xpo6, Xrcc3, Xrcc5, Xtbd1, Xylb,
Ybx2, Yju2, Yme1l1, Ypel3, Zar1, Zbtb26, Zbtb32, Zbtb48, Zbtb5, Zbtb6, Zc3h12a, Zcchc12, Zdhhc12, Zdhhc14, Zdhhc18, Zfand3, Zfp128, Zfp143, Zfp217, Zfp239, Zfp260, Zfp280c, Zfp280d, Zfp316, Zfp366,
Zfp37, Zfp385a, Zfp553, Zfp574, Zfp598, Zfp609, Zfp628, Zfp654, Zfp661, Zfp697, Zfp703, Zfp775, Zfpm1, Zfr2, Zftraf1, Zic3, Zic5, Zkscan17, Zkscan5, Zmat5, Zmym2, Zmynd15, ZNF160, ZNF169, ZNF233,
ZNF34, ZNF345, ZNF395, ZNF429, ZNF438, ZNF510, ZNF570, ZNF648, ZNF724, ZNF747, ZNF780A, ZNF791, ZNF845, ZNF878, ZNG1F, Znhit3, Znrf2, Zp4-ps, Sp2, Zscan21, Zscan25, Zup1, Zyx

Set: NR1H3
